Transcription factor: OTX1 (orthodenticle homeobox 1)
Species: Homo sapiens
Database: ChEA3 tissue library, lung
Content: genes co-expressed with the factor in samples of this tissue

Co-expressed genes (300):
TDRD5, FOXC1, SOX10, OXGR1, PRR27, NPY1R, EPHB3, PPP1R1B, SPTSSB, CREB3L4, CLDN10, AQP5, VTCN1, FDCSP, PRLR, ROPN1B, OR7E156P, CALML5, PRELID3BP4, HOXC13, RP11-276H19.4, GLP1R, SOX8, CLPSL1, KCNN4,
GRHL1, UBN1, FAM3D, BARX2, HOXC12, MELTF, GLYR1, SLC4A11, ROPN1, DTNB, DDR1, PPP1R1A, KRTAP21-1, CD24, DSP, C6orf141, CES5AP1, VSIG10L, TTYH1, SFRP1, ERBB3, DSC2, EHF, ATL2, GABRR1,
KCNS1, KRT33A, PADI2, NET1, PERP, PHB1P4, PAIP1, SLC5A8, SLC12A2, OR7E140P, LMO4, CHRM3, AP000344.4, ELF5, HOXC11, BNIP3P33, RGL2, CRACR2B, KRT23, NDRG2, PROM1, ELAPOR1, TMEM123, HIP1R, IL17RC,
GALNT13, ALDH9A1, ATP6V0A4, CRISPLD1, BASP1P1, DNAJA3, ITGA6, ALDH3B2, GSTA3, NPY5R, RP11-666A20.3, TLX1, SPDEF, PIAS3, ODAM, ZIC4, CLSTN1, PABPC1L2B, EPCAM, DZIP1, TRAF4, OR7E149P, TFAP2C, SLC14A1, CD164,
ZPLD1, RASGEF1C, OR7E110P, SERTAD4, NMRAL1, ZIC1, NECTIN4, OR2B8, MTMR12, PPM1L, EIF2A, EHMT2, PABPC1, COL9A3, CT83, TOMM20, SELENOV, PALMD, CILK1, CMTR1, IL17RD, VANGL2, SOX13, QPCT, LHFPL1,
FAIM2, RTN4RL1, SHMT1, ATAT1, HEBP2, HMGB3P24, ATF6B, UCK2, VPS52, UTP20, GMDS, GJB6, TFAP2A, MIA, CSN2, OR7E155P, OR7E115P, GMPS, ATP1A1, GNAS, SLC5A1, ZNF679, CEACAM1, DNMT3B, SLC4A3,
MNMIP1, SMARCD2, OGFRL1, CCHCR1, TMEM132A, BEND7, BAG6, AC024937.6, GTF3C2, KB-1269D1.8, SYT7, HDGF, SLC5A6, S100A1, RXRB, RP11-674E16.1, MBOAT1, EPHA7, ASPNAT, MSH5-SAPCD1, AP000350.8, CHRM1, IL17RE, TMTC4, PRRC2A,
ROGDI, DLX4, PLEKHB1, MANSC1, FZD7, RPS7, AKAP1, CTD-2318O12.1, RP11-22B23.2, USP21, GDPD5, CHD3, KRTAP5-10, EPHB4, PATZ1, ZBTB5, SLC26A2, DBNDD1, COMMD2, SKIC2, RP11-640I15.2, ZBTB12, RP11-574M7.2, TTLL4, OR7E136P,
CLDN8, RAVER2, DSG2, AC254560.1, TNK1, ST3GAL4, SIRAL2, HMGCS1, GTF2H4, ALDH5A1, GFM1, CCDC160, LSM14B, MPZL1, PRKD3, CHERP, SEPHS1, UBALD1, RP11-459D22.1, RP11-295D4.7, DHTKD1, PACSIN1, RPS10, ZNF768, KLRG2,
PTH2R, SH3BP4, AMOT, EFNA3, RP1-152L7.5, VARS1, PSME4, CYP2J2, SMTNL2, CAMSAP3, NELFCD, ZFR, CH507-9B2.1, MIA-RAB4B, PPL, PFDN6, STK38L, PELP1, DSCR8, STK11IP, PPY2P, COPG2, PRP4K, PLPP2, RTKN,
RPL37, SRPK1, PLXNB3, ASIC1, ARFGAP3, TFAM, DNER, JUP, PRPF19, AJAP1, RPRD1B, HMG20B, KRT6B, TET3, FANCG, LRATD2, PCSK4, RGP1, RP11-439I14.1, ANKRD18EP, PRSS8, RPS29P2, KCNK5, GBA2, SRSF9,
DROSHA, RP11-141C7.3, E2F3, MLLT10P1, LRP6, COCH, ACTN4, GRIN1, HORMAD1, S100B, BRPF3, MRPS30, KIFC1, TAF4, MSH2, PAK4, SLC39A7, SYCP2L, OBP2B, APH1A, CADM4, SLC25A10, DHRS11, RASAL1, ST8SIA2
